Organism: Homo sapiens
Source: miEAA, miRTarBase mature

microRNAs (4):
hsa-miR-106b-5p hsa-let-7b-5p hsa-miR-155-5p hsa-miR-146a-5p

microRNA set: IFIT5
